# congenital nonspherocytic hemolytic anemia 1

Organism: Caenorhabditis elegans
Source: Alliance of Genome Resources disease annotations
Evidence codes: IEA electronic annotation

A congenital nonspherocytic hemolytic anemia that has material basis in mutation in the G6PD gene on chromosome Xq28, and is the most common genetic form of chronic and drug-, food-, or infection-induced hemolytic anemia.

Associated genes (1):
- gspd-1 (Glucose-6-phosphate 1-dehydrogenase): implicated via orthology, IEA based on G6PD (Hsa)

Identifier: DOID:0051003
Synonyms: CNSHA1; congenital nonspherocytic hemolytic anemia-1
Parent terms: is a X-linked monogenic disease; is a congenital nonspherocytic hemolytic anemia
